# Anticodon-binding

Organism: Homo sapiens
Source: Enrichr library InterPro Domains 2019
Set type: genes whose proteins contain a domain or belong to a family
Resource: https://www.ebi.ac.uk/interpro/

Genes (9):
EPRS1, GARS1, HARS1, HARS2, PARS2, POLG2, TARS1, TARS2, TARS3
